# broad specificity oxidative DNA demethylase activity

Organism: Dictyostelium discoideum
Source: Gene Ontology annotations
Aspect: molecular function
Evidence codes: IBA biological aspect of ancestor

Catalysis of the reaction: a methylated nucleobase within DNA + 2-oxoglutarate + O2 = a nucleobase within DNA + formaldehyde + succinate + CO2. Catalyzes oxidative demethylation of the DNA base lesions N1- methyladenine, N3-methylcytosine, N1-methylguanine, and N3- methylthymine. Can also act of RNA.

Genes annotated directly (1):
- alkB (alkylated DNA repair protein): enables, IBA

Identifier: GO:0035516
Synonyms: 2-oxoglutarate-dependent DNA demethylase
Parent terms: is a 2-oxoglutarate-dependent dioxygenase activity; is a DNA demethylase activity
